normal medial membrane band sterol distribution
Schizosaccharomyces pombe, PomBase single-locus phenotype annotations

A localization phenotype observed in the vegetative growth phase of the life cycle in which the distribution of sterols in the medial membrane band is normal (i.e. indistinguishable from wild type).

Identifier: FYPO:0007579
Synonyms: normal medial membrane band sterol distribution during vegetative growth; normal medial membrane domain sterol distribution
Parent terms: is a normal plasma membrane sterol distribution

Genes whose perturbation gives this phenotype (6):
- arp2 (ARP2/3 actin-organizing complex actin-related protein subunit Arp2): arp2-E316K (amino_acid_mutation, Not assayed or wild type, microscopy) PMID:15517003
- cdc11 (SIN component scaffold protein cdc11): cdc11-119 (unknown, Not assayed or wild type, microscopy) PMID:15517003
- cdc14 (SIN component Cdc14): cdc14-118 (amino_acid_mutation, Not assayed or wild type, microscopy) PMID:15517003
- imp2 (F-BAR domain protein Imp2): imp2delta (deletion, microscopy) PMID:15517003
- mid1 (anillin-related medial ring protein Mid1): mid1-366 (amino_acid_mutation, Not assayed or wild type, microscopy) PMID:15517003
- spn4 (septin Spn4): spn4delta (deletion, microscopy) PMID:15517003
